Organism: Homo sapiens
Source: Harmonizome dataset CTD Gene-Chemical Interactions
Set type: chemical
Association: gene-chemical associations by manual literature curation
Measurement: association by literature curation

Genes (63):
IL18 CCL2 ADH5 CYP1A2 EGFR CASP8 CASP7 PRL GAST CASP3 SLC9A3 APAF1 IL16 ADH1C RELA ABCG2 GSTP1 NR1I3 SLC22A2 NFKB1 ALDH1A1 CASP9 CYP2D6 FSHB ICAM1
IL1B ADH1A CYP1A1 SLC22A8 BAX IFNG AHR ADH1B CXCL8 NR1I2 SLC47A1 HMOX1 ADH4 ALDH3A1 CTSL CYP2C9 ADH7 LRP1 CYP2B6 BCL2 CD14 CYP3A4 SLC47A2 TNF NTF3
CTSD ITGAX HRH2 CASP1 AR CYP2E1 SLC22A7 ITGA4 SLC22A6 SLC22A3 SLC22A1 SELP CYP2J2

Gene list: Cimetidine
A member of the class of guanidines that consists of guanidine carrying a methyl substituent at position 1, a cyano group at position 2 and a 2-{[(5-methyl-1H-imidazol-4-yl)methyl]sulfanyl}ethyl group at position 3. It is a H2-receptor antagonist that inhibits the production of acid in stomach. (Chemical Entities of Biological Interest Ontology, CHEBI_3699)
Link: http://ctdbase.org/detail.go?type=chem&acc=D002927
